Gene list: GOBP_APOPTOTIC_MITOCHONDRIAL_CHANGES
Species: Mus musculus
Database: MSigDB 2026.2.Mm, GO biological process
Description: apoptotic mitochondrial changes
Exact source: GO:0008637

Members (125):
- Casp6 (caspase 6)
- Zfp13 (zinc finger protein 13)
- Fas (Fas cell surface death receptor)
- Jun (Jun proto-oncogene, AP-1 transcription factor subunit)
- Slc25a5 (solute carrier family 25 (mitochondrial carrier, adenine nucleotide translocator), member 5)
- Bnip3l (BCL2/adenovirus E1B interacting protein 3-like)
- Opa1 (OPA1, mitochondrial dynamin like GTPase)
- Trp73 (transformation related protein 73)
- Jtb (jumping translocation breakpoint)
- Triap1 (TP53 regulated inhibitor of apoptosis 1)
- Gclc (glutamate-cysteine ligase, catalytic subunit)
- Ptpmt1 (protein tyrosine phosphatase, mitochondrial 1)
- Mfn2 (mitofusin 2)
- Bcl2l1 (BCL2-like 1)
- Atp7a (ATPase, copper transporting, alpha polypeptide)
- Rhot2 (ras homolog family member T2)
- Fis1 (fission, mitochondrial 1)
- Akt1 (Akt serine/threonine kinase 1)
- Fam162a (family with sequence similarity 162, member A)
- Fxn (frataxin)
- Mir361 (microRNA 361)
- Hip1r (huntingtin interacting protein 1 related)
- Tnfsf10 (tumor necrosis factor (ligand) superfamily, member 10)
- Atf2 (activating transcription factor 2)
- Them4 (thioesterase superfamily member 4)
- Acaa2 (acetyl-CoA acyltransferase 2)
- Bok (BCL2-related ovarian killer)
- Eya2 (EYA transcriptional coactivator and phosphatase 2)
- Stpg1 (sperm tail PG rich repeat containing 1)
- Hgf (hepatocyte growth factor)
- Bcl2l10 (Bcl2-like 10)
- Prkaa2 (protein kinase, AMP-activated, alpha 2 catalytic subunit)
- Vps35 (VPS35 retromer complex component)
- Hspd1 (heat shock protein 1 (chaperonin))
- Gpx1 (glutathione peroxidase 1)
- Higd1a (HIG1 domain family, member 1A)
- Nol3 (nucleolar protein 3 (apoptosis repressor with CARD domain))
- Mul1 (mitochondrial ubiquitin ligase activator of NFKB 1)
- Dnm1l (dynamin 1-like)
- Ppif (peptidylprolyl isomerase F (cyclophilin F))
- Plaur (plasminogen activator, urokinase receptor)
- Tmem14a (transmembrane protein 14A)
- Timm50 (translocase of inner mitochondrial membrane 50)
- Pnp (purine-nucleoside phosphorylase)
- Pycard (PYD and CARD domain containing)
- Bcl2a1a (B cell leukemia/lymphoma 2 related protein A1a)
- Mdrl (mitochondrial dynamic related lncRNA)
- Casp2 (caspase 2)
- Cd24a (CD24a antigen)
- Map3k1 (mitogen-activated protein kinase kinase kinase 1)
- Arrb2 (arrestin, beta 2)
- Camk2a (calcium/calmodulin-dependent protein kinase II alpha)
- Mllt11 (myeloid/lymphoid or mixed-lineage leukemia; translocated to, 11)
- Ccar2 (cell cycle activator and apoptosis regulator 2)
- Lmna (lamin A)
- Bad (BCL2-associated agonist of cell death)
- Prkn (parkin RBR E3 ubiquitin protein ligase)
- Ppm1k (protein phosphatase 1K (PP2C domain containing))
- Wdr35 (WD repeat domain 35)
- Mpv17l (Mpv17 transgene, kidney disease mutant-like)
- Bik (BCL2-interacting killer)
- Mapk9 (mitogen-activated protein kinase 9)
- Slc25a4 (solute carrier family 25 (mitochondrial carrier, adenine nucleotide translocator), member 4)
- Mmp9 (matrix metallopeptidase 9)
- Fzd9 (frizzled class receptor 9)
- Bid (BH3 interacting domain death agonist)
- Ghitm (growth hormone inducible transmembrane protein)
- Rnf7 (ring finger protein 7)
- Parl (presenilin associated, rhomboid-like)
- Ppp2r2b (protein phosphatase 2, regulatory subunit B, beta)
- Dap3 (death associated protein 3)
- Hspa1a (heat shock protein family A (Hsp70) member 1A)
- Rhot1 (ras homolog family member T1)
- Atg3 (autophagy related 3)
- Bcl2a1d (B cell leukemia/lymphoma 2 related protein A1d)
- Bak1 (BCL2-antagonist/killer 1)
- Lrrk2 (leucine-rich repeat kinase 2)
- Nptx1 (neuronal pentraxin 1)
- Aifm2 (apoptosis-inducing factor, mitochondrion-associated 2)
- Trp53 (transformation related protein 53)
- Gzmk (granzyme K)
- Pim2 (Pim2, proto-oncogene, serine/threonine kinase)
- Mtch2 (mitochondrial carrier 2)
- Bcl2l11 (BCL2 like 11)
- Bmf (BCL2 modifying factor)
- Vdac2 (voltage-dependent anion channel 2)
- Prkaa1 (protein kinase, AMP-activated, alpha 1 catalytic subunit)
- Bax (BCL2-associated X protein)
- Gsk3a (glycogen synthase kinase 3 alpha)
- Gclm (glutamate-cysteine ligase, modifier subunit)
- Hk2 (hexokinase 2)
- Moap1 (modulator of apoptosis 1)
- Atp5if1 (ATP synthase inhibitory factor subunit 1)
- Bcl2l2 (BCL2-like 2)
- Pink1 (PTEN induced putative kinase 1)
- Igf1 (insulin-like growth factor 1)
- Sod2 (superoxide dismutase 2, mitochondrial)
- Fmc1 (formation of mitochondrial complex V assembly factor 1)
- Plscr3 (phospholipid scramblase 3)
- Bloc1s2 (biogenesis of lysosomal organelles complex-1, subunit 2)
- Bcl2 (B cell leukemia/lymphoma 2)
- Sfn (stratifin)
- Ier3 (immediate early response 3)
- Pla2g6 (phospholipase A2, group VI)
- Prelid1 (PRELI domain containing 1)
- Bnip3 (BCL2/adenovirus E1B interacting protein 3)
- Hrk (harakiri, BCL2 interacting protein (contains only BH3 domain))
- Aifm1 (apoptosis-inducing factor, mitochondrion-associated 1)
- Ggct (gamma-glutamyl cyclotransferase)
- Atp2a1 (ATPase, Ca++ transporting, cardiac muscle, fast twitch 1)
- Siva1 (SIVA1, apoptosis-inducing factor)
- Ppp2cb (protein phosphatase 2 (formerly 2A), catalytic subunit, beta isoform)
- Gsk3b (glycogen synthase kinase 3 beta)
- Erbb4 (erb-b2 receptor tyrosine kinase 4)
- Ckmt1 (creatine kinase, mitochondrial 1, ubiquitous)
- Tmem102 (transmembrane protein 102)
- Slc35f6 (solute carrier family 35, member F6)
- Cck (cholecystokinin)
- Gper1 (G protein-coupled estrogen receptor 1)
- Bbc3 (BCL2 binding component 3)
- Pmaip1 (phorbol-12-myristate-13-acetate-induced protein 1)
- Psmd10 (proteasome (prosome, macropain) 26S subunit, non-ATPase, 10)
- Smad3 (SMAD family member 3)
- Mcl1 (myeloid cell leukemia sequence 1)
- Naif1 (nuclear apoptosis inducing factor 1)
